Phenylketonurias
Homo sapiens, DisGeNET, all sources

UMLS: C0031485
Class: Disease or Syndrome

Score 0.3 or more (2):
- PAH (phenylalanine hydroxylase)
- QDPR (quinoid dihydropteridine reductase)

Score 0.1 to 0.3 (4):
- CAT (catalase)
- G6PD (glucose-6-phosphate dehydrogenase)
- NEFH (neurofilament heavy chain)
- HNF1A (HNF1 homeobox A)

Score below 0.1, mostly text-mined (77):
PAM, PTS, LRIT1, SHCBP1, CACNA1A, DMD, GCH1, MBP, SPR, TH, TTR, SLC7A5, LAT, PELI1, PRDM6, ACADM, ALB, APP, ASS1, ATR, CGA, CNP, CRK, CRP, MAPK14,
CUX1, DECR1, NQO1, FN1, GCHFR, GFAP, GRM5, HBB, MAOB, NBN, NFKB2, NME1, OAS3, OTC, OXCT1, PAEP, PCBD1, PCNA, PGM1, POLG, MAPK1, PTH, REN, RET, SAA1,
PMEL, SLC3A2, SLC22A5, SOD1, TBX1, BEST1, AIMP2, GRAP2, SART3, FARP2, OLFM1, AHSA1, SDS, TPX2, PART1, RNF19A, MMACHC, POLDIP2, SND1, SLC38A7, NIF3L1, ASCC2, COL25A1, NAGS, SLC6A19,
MCCD1, NCF1
